microRNA set: Foxj3
Species: Mus musculus
Database: miEAA, miRTarBase mature

microRNAs (7):
- mmu-miR-329-3p
- mmu-miR-703
- mmu-miR-145a-5p
- mmu-miR-375-3p
- mmu-miR-219a-5p
- mmu-miR-466i-3p
- mmu-miR-362-3p
